microRNA set: GO0033147 negative regulation of intracellular estrogen receptor signaling pathway
Species: Rattus norvegicus
Database: miEAA, miRWalk GO mature

microRNAs (1):
rno-miR-31a-5p
